Phenotype: abnormal postimplantation uterine environment
Species: Mus musculus
Database: Mouse Genome Informatics, Mammalian Phenotype annotations of single-gene genotypes
Description: failure of the uterus to undergo the changes necessary to support pregnancy following implantation of the embryo
Identifier: MP:0009669
Parent terms: is a abnormal uterine environment; is a abnormal uterus physiology
Child terms with annotated genes: abnormal uterine-embryonic axis (1); abnormal uterine angiogenesis (4)

Genes whose perturbation gives this phenotype (2):
- Ash1l (ASH1 like histone lysine methyltransferase): Ash1l<Gt(AL0395)Wtsi>/Ash1l<Gt(AL0395)Wtsi> PMID:26333994
- Tlr3 (toll-like receptor 3): Tlr3<tm1Flv>/Tlr3<tm1Flv> PMID:19239422

Further genes annotated to more specific terms (5):
Adgrg6, Calcrl, Greb1, Adm, Tyrobp
